Organism: Homo sapiens
Source: Human Phenotype Ontology gene annotations

Genes with this phenotype in their diseases (2):
- TRPV6 (transient receptor potential cation channel subfamily V member 6): hyperparathyroidism, transient neonatal (OMIM:618188, 1/6)
- LBR (lamin B receptor): Greenberg dysplasia (OMIM:215140, 1/3)

Phenotype: Fractured rib
A partial or complete breakage of the rib.
Identifier: HP:0041159
Synonyms: bone rib
Parent terms: is a Abnormal rib morphology; is a Long-bone fracture
